Organism: Mus musculus
Source: MSigDB 2026.2.Mm, GO biological process

Members (18):
Cyp1a1, Hhex, E2f7, Mesp1, Prox2, Foxa3, Pck2, Pck1, Bmp4, Wnt1, Cps1, Prox1, Foxh1, Frzb, E2f8, Itga2, Ggt1, Taf10

Set: GOBP_HEPATOCYTE_DIFFERENTIATION
hepatocyte differentiation
Exact source: GO:0070365
